Disease: Spastic Paraparesis
Species: Homo sapiens
Database: Rat Genome Database disease ontology annotations
Description: Mild or moderate loss of motor function accompanied by spasticity in the lower extremities. This condition is a manifestation of CENTRAL NERVOUS SYSTEM DISEASES that cause injury to the motor cortex or descending motor pathways.
Identifier: DOID:9002598
Synonyms: Spastic Lower Extremity Weakness; Spastic Parapareses
Parent terms: is a Paraparesis
Child terms with annotated genes: HTLV-1-associated myelopathy/tropical spastic paraparesis (14); CATARACTS, SPASTIC PARAPARESIS, AND SPEECH DELAY (1)
Evidence codes: EXP inferred from experiment; IAGP association of genotype and phenotype

Genes annotated directly (28):
- SLC2A1 (solute carrier family 2 member 1): IAGP from ClinVar PMID:15622525
- CYB5R3 (cytochrome b5 reductase 3): IAGP from ClinVar PMID:25741868
- ARSA (arylsulfatase A): IAGP from ClinVar PMID:11777924
- GALC (galactosylceramidase): IAGP from ClinVar PMID:24078576
- DNMT1 (DNA methyltransferase 1): IAGP from ClinVar PMID:25741868
- FAR1 (fatty acyl-CoA reductase 1): IAGP from ClinVar PMID:25741868
- GJC2 (gap junction protein gamma 2): IAGP from ClinVar PMID:26354221
- ADGRB2 (adhesion G protein-coupled receptor B2): IAGP from ClinVar PMID:28891236
- DARS2 (aspartyl-tRNA synthetase 2, mitochondrial): IAGP from ClinVar PMID:25741868
- SPG11 (SPG11 vesicle trafficking associated, spatacsin): IAGP from ClinVar PMID:18079167; IAGP from ClinVar PMID:19194956; IAGP from ClinVar PMID:25741868
- RINT1 (RAD50 interactor 1): IAGP from ClinVar PMID:25741868
- AGRN (agrin): IAGP from ClinVar PMID:25741868
- TH (tyrosine hydroxylase): IAGP from ClinVar PMID:20056467
- HTRA1 (HtrA serine peptidase 1): IAGP from ClinVar PMID:25741868
- KIF1A (kinesin family member 1A): IAGP from ClinVar PMID:25265257
- CUL4B (cullin 4B): IAGP from ClinVar PMID:25741868
- FA2H (fatty acid 2-hydroxylase): IAGP from ClinVar PMID:25741868
- DARS1 (aspartyl-tRNA synthetase 1): IAGP from ClinVar PMID:25741868
- PSEN1 (presenilin 1): IAGP from ClinVar PMID:12493737
- DNM1L (dynamin 1L): IAGP from ClinVar PMID:20696759
- CTNNB1 (catenin beta 1): IAGP from ClinVar PMID:25741868
- MT-TE (mitochondrially encoded tRNA glutamic acid): IAGP from ClinVar PMID:17266923
- TECPR2 (tectonin beta-propeller repeat containing 2): EXP from CTD PMID:23176824
- PTPRZ1 (protein tyrosine phosphatase receptor type Z1): IAGP from ClinVar PMID:25741868
- GNB2 (G protein subunit beta 2): IAGP from ClinVar PMID:25741868
- SPAST (spastin): IAGP from ClinVar PMID:25741868
- CACNA1A (calcium voltage-gated channel subunit alpha1 A): IAGP from ClinVar PMID:28492532
- SPG7 (SPG7 matrix AAA peptidase subunit, paraplegin): IAGP from ClinVar PMID:16534102

Further genes annotated to more specific terms (14):
- IL21 (interleukin 21)
- C3 (complement C3)
- FOXP3 (forkhead box P3)
- CTLA4 (cytotoxic T-lymphocyte associated protein 4)
- KLRK1 (killer cell lectin like receptor K1)
- CXCL8 (C-X-C motif chemokine ligand 8)
- TNFRSF18 (TNF receptor superfamily member 18)
- HNRNPA1 (heterogeneous nuclear ribonucleoprotein A1)
- ZEB1 (zinc finger E-box binding homeobox 1)
- NFKB1 (nuclear factor kappa B subunit 1)
- IL27 (interleukin 27)
- MMP2 (matrix metallopeptidase 2)
- IFNL1 (interferon lambda 1)
- HLA-DQB1 (major histocompatibility complex, class II, DQ beta 1)
